Disease: autosomal recessive cutis laxa type IA
Species: Xenopus laevis
Database: Alliance of Genome Resources disease annotations
Description: An autosomal recessive cutis laxa type I that has material basis in homozygous or compound heterozygous mutation in the FBLN5 gene on chromosome 14q32.
Identifier: DOID:0070135
Synonyms: ARCL1; ARCL1A; autosomal recessive cutis laxa type 1A
Parent terms: is a autosomal recessive cutis laxa type I
Evidence codes: IEA electronic annotation

Associated genes (2):
- fbln5.L (fibulin 5 L homeolog): implicated via orthology, IEA based on FBLN5 (Hsa)
- fbln5.S (fibulin 5 S homeolog): implicated via orthology, IEA based on FBLN5 (Hsa)
